Norcantharidin CTD 00002732
Homo sapiens, Enrichr library DSigDB

Set type: genes related to a drug: targets, kinase assay hits, perturbation signatures and literature links
Resource: http://tanlab.ucdenver.edu/DSigDB/DSigDBv1.0/

Genes (27):
- ANGPT2 (angiopoietin 2)
- BAD (BCL2 associated agonist of cell death)
- BAX (BCL2 associated X, apoptosis regulator)
- BCL2 (BCL2 apoptosis regulator)
- BCL2L1 (BCL2 like 1)
- CASP3 (caspase 3)
- CASP8 (caspase 8)
- CASP9 (caspase 9)
- CDC25C (cell division cycle 25C)
- CDKN1A (cyclin dependent kinase inhibitor 1A)
- CHEK1 (checkpoint kinase 1)
- CHEK2 (checkpoint kinase 2)
- FAS (Fas cell surface death receptor)
- IL2 (interleukin 2)
- KDM4E (lysine demethylase 4E)
- MAPK1 (mitogen-activated protein kinase 1)
- MAPK3 (mitogen-activated protein kinase 3)
- MAPK8 (mitogen-activated protein kinase 8)
- MCL1 (MCL1 apoptosis regulator, BCL2 family member)
- PCNA (proliferating cell nuclear antigen)
- PPP1CA (protein phosphatase 1 catalytic subunit alpha)
- PPP5C (protein phosphatase 5 catalytic subunit)
- STAT3 (signal transducer and activator of transcription 3)
- STAT5A (signal transducer and activator of transcription 5A)
- THBS1 (thrombospondin 1)
- TIMP2 (TIMP metallopeptidase inhibitor 2)
- VEGFA (vascular endothelial growth factor A)
